potassium ion transport
Gallus gallus, Gene Ontology annotations

The directed movement of potassium ions (K+) into, out of or within a cell, or between cells, by means of some agent such as a transporter or pore.

Identifier: GO:0006813
Synonyms: cellular potassium ion transport
Parent terms: is a metal ion transport
Child terms with annotated genes: potassium ion transmembrane transport (140)
Aspect: biological process
Evidence codes: IBA biological aspect of ancestor; IDA direct assay; IEA electronic annotation; ISS sequence or structural similarity

Genes annotated directly (5):
- KCNJ12 (Potassium inwardly rectifying channel subfamily J member 12): involved in, IDA PMID:21874019; IEA
- KCNJ2 (Potassium inwardly rectifying channel subfamily J member 2): involved in, IEA; ISS
- KCNMB1 (potassium calcium-activated channel subfamily M regulatory beta subunit 1): involved in, IEA; IBA
- KCNMB2 (potassium calcium-activated channel subfamily M regulatory beta subunit 2): involved in, IEA; IBA
- KCNMB4 (potassium calcium-activated channel subfamily M regulatory beta subunit 4): involved in, IEA; IBA

Genes annotated directly: involved in, IEA (80):
- KCND2 (potassium voltage-gated channel subfamily D member 2)
- KCNC1 (potassium voltage-gated channel subfamily C member 1)
- KCNMA1 (potassium calcium-activated channel subfamily M alpha 1)
- KCNK5 (potassium two pore domain channel subfamily K member 5)
- HCN1 (hyperpolarization activated cyclic nucleotide gated potassium channel 1)
- KCNJ11 (potassium inwardly rectifying channel subfamily J member 11)
- TMEM43 (transmembrane protein 43)
- ATP1A3 (ATPase Na+/K+ transporting subunit alpha 3)
- ATP1B4 (ATPase Na+/K+ transporting family member beta 4)
- KCNN2 (potassium calcium-activated channel subfamily N member 2)
- KCNC4 (potassium voltage-gated channel, Shaw-related subfamily, member 4)
- KCNJ8 (Potassium inwardly rectifying channel subfamily J member 8)
- KCNH6 (potassium voltage-gated channel subfamily H member 6)
- ATP4B (ATPase H+/K+ transporting beta subunit)
- KCNH1 (potassium voltage-gated channel subfamily H member 1)
- KCNG4 (potassium voltage-gated channel modifier subfamily G member 4)
- KCNS1 (potassium voltage-gated channel modifier subfamily S member 1)
- KCNA1 (potassium voltage-gated channel subfamily A member 1)
- A0A8V0ZVR1
- ATP1A2 (ATPase Na+/K+ transporting subunit alpha 2)
- KCNE2 (potassium voltage-gated channel subfamily E regulatory subunit 2)
- KCNH5 (potassium voltage-gated channel subfamily H member 5)
- KCNB2 (potassium voltage-gated channel subfamily B member 2)
- KCNA3 (potassium voltage-gated channel subfamily A member 3)
- KCNAB1 (potassium voltage-gated channel subfamily A member regulatory beta subunit 1)
- KCNA2 (potassium voltage-gated channel subfamily A member 2)
- KCNN1 (potassium calcium-activated channel subfamily N member 1)
- KCNAB2 (potassium voltage-gated channel subfamily A regulatory beta subunit 2)
- KCNK17 (potassium two pore domain channel subfamily K member 17)
- CNGA3 (cyclic nucleotide gated channel alpha 3)
- KCNT2 (potassium sodium-activated channel subfamily T member 2)
- HCN2 (hyperpolarization activated cyclic nucleotide gated potassium and sodium channel 2)
- HCN3 (hyperpolarization activated cyclic nucleotide gated potassium channel 3)
- KCNG3 (potassium voltage-gated channel modifier subfamily G member 3)
- HCN4 (hyperpolarization activated cyclic nucleotide gated potassium channel 4)
- KCNF1 (potassium voltage-gated channel modifier subfamily F member 1)
- KCNQ5 (potassium voltage-gated channel subfamily Q member 5)
- KCNH2 (potassium voltage-gated channel subfamily H member 2)
- ATP1B1 (ATPase Na+/K+ transporting subunit beta 1)
- ABCC9 (ATP binding cassette subfamily C member 9)
- KCNC2 (potassium voltage-gated channel subfamily C member 2)
- KCNK18 (potassium two pore domain channel subfamily K member 18)
- KCNJ13 (Potassium inwardly rectifying channel subfamily J member 13)
- KCNQ2 (potassium voltage-gated channel subfamily Q member 2)
- KCNT1 (potassium sodium-activated channel subfamily T member 1)
- KCNV2 (potassium voltage-gated channel modifier subfamily V member 2)
- ATP1B3 (ATPase Na+/K+ transporting subunit beta 3)
- CNGA2 (cyclic nucleotide gated channel subunit alpha 2)
- KCNH7 (potassium voltage-gated channel subfamily H member 7)
- KCNB1 (potassium voltage-gated channel subfamily B member 1)
- KCNS3 (potassium voltage-gated channel modifier subfamily S member 3)
- KCNJ5 (Potassium inwardly rectifying channel subfamily J member 5)
- KCNA6 (potassium voltage-gated channel subfamily A member 6)
- KCNS2 (potassium voltage-gated channel modifier subfamily S member 2)
- KCNU1 (potassium calcium-activated channel subfamily U member 1)
- KCNJ6 (potassium inwardly rectifying channel subfamily J member 6)
- ATP12A (ATPase H+/K+ transporting non-gastric alpha2 subunit)
- KCNQ3 (potassium voltage-gated channel subfamily Q member 3)
- LOC428244 (G protein-activated inward rectifier potassium channel 4-like)
- KCNA10 (potassium voltage-gated channel subfamily A member 10)
- KCNQ4 (potassium voltage-gated channel subfamily Q member 4)
- LOC107055327 (potassium voltage-gated channel subfamily V member 2-like)
- ABCC8 (ATP binding cassette subfamily C member 8)
- AQP1 (aquaporin 1)
- KCNN3 (potassium calcium-activated channel subfamily N member 3)
- KCND3 (potassium voltage-gated channel subfamily D member 3)
- KCNV1 (potassium voltage-gated channel modifier subfamily V member 1)
- ATP1A1 (ATPase Na+/K+ transporting subunit alpha 1)
- KCNE1 (potassium voltage-gated channel subfamily E regulatory subunit 1)
- KCNH8 (potassium voltage-gated channel subfamily H member 8)
- LOC429785 (G protein-activated inward rectifier potassium channel 1-like)
- KCNJ1 (potassium inwardly rectifying channel subfamily J member 1)
- KCNQ1 (potassium voltage-gated channel subfamily Q member 1)
- KCNJ16 (potassium inwardly rectifying channel subfamily J member 16)
- KCNA4 (potassium voltage-gated channel subfamily A member 4)
- KCNG2 (potassium voltage-gated channel modifier subfamily G member 2)
- KCNG1 (potassium voltage-gated channel modifier subfamily G member 1)
- KCNJ15 (potassium inwardly rectifying channel subfamily J member 15)
- KCNJ4 (Potassium inwardly rectifying channel subfamily J member 4)
- KCNJ3 (Potassium inwardly rectifying channel subfamily J member 3)

Further genes annotated to more specific terms (57):
- TRPM5 (transient receptor potential cation channel, subfamily M, member 5)
- TMEM175 (transmembrane protein 175)
- TMCO3 (transmembrane and coiled-coil domains 3)
- LRRC52 (leucine rich repeat containing 52)
- SLC24A3 (solute carrier family 24 member 3)
- KCNK15 (potassium two pore domain channel subfamily K member 15)
- SLC24A2 (solute carrier family 24 member 2)
- SLC9A7 (solute carrier family 9 member A7)
- SLC9A3 (solute carrier family 9 member A3)
- SLC24A5 (solute carrier family 24 member 5)
- A0A8V1A2M7
- SLC9A8 (solute carrier family 9 member A8)
- KCNK10 (potassium two pore domain channel subfamily K member 10)
- DHRS3 (dehydrogenase/reductase 3)
- SLC12A5 (solute carrier family 12 (potassium/chloride transporter), member 5)
- KCNE4 (potassium voltage-gated channel subfamily E regulatory subunit 4)
- SLC12A8 (solute carrier family 12 member 8)
- SLC12A2 (solute carrier family 12 member 2)
- TMEM38A (transmembrane protein 38A)
- SLC9A6 (solute carrier family 9 member A6)
- SLC12A9 (solute carrier family 12 member 9)
- KCNK4 (potassium channel, subfamily K, member 4)
- KCNK16 (potassium two pore domain channel subfamily K member 16)
- LRRC26 (leucine rich repeat containing 26)
- GHITM (growth hormone inducible transmembrane protein)
- LETM1 (leucine zipper and EF-hand containing transmembrane protein 1)
- KCNK9 (potassium two pore domain channel subfamily K member 9)
- KCNK7 (potassium two pore domain channel subfamily K member 7)
- SNAP25 (synaptosome associated protein 25)
- WNK4 (WNK lysine deficient protein kinase 4)
- SLC9A4 (solute carrier family 9 member A4)
- SLC9A5 (solute carrier family 9 member A5)
- KCNK13 (potassium two pore domain channel subfamily K member 13)
- SLC12A4 (solute carrier family 12 member 4)
- SLC12A3 (solute carrier family 12 member 3)
- SLC12A7 (solute carrier family 12 member 7)
- A0A8V1AG44
- SLC12A1 (solute carrier family 12 member 1)
- SLC9A9 (solute carrier family 9 member A9)
- LRRC55 (leucine rich repeat containing 55)
- KCNK2 (potassium two pore domain channel subfamily K member 2)
- LRTM2 (leucine rich repeats and transmembrane domains 2)
- ABCB8 (ATP binding cassette subfamily B member 8)
- KCNIP2 (potassium voltage-gated channel interacting protein 2)
- KCNK3 (potassium two pore domain channel subfamily K member 3)
- KCNE5 (potassium voltage-gated channel subfamily E regulatory subunit 5)
- A0A8V0YJ84
- SLC1A3 (solute carrier family 1 member 3)
- PKD2L1 (polycystin 2 like 1, transient receptor potential cation channel)
- P2RX7 (purinergic receptor P2X 7)
- LOC422276 (sodium/hydrogen exchanger 2-like)
- TMEM38B (transmembrane protein 38B)
- SLC24A1 (solute carrier family 24 member 1)
- KCNK12 (potassium two pore domain channel subfamily K member 12)
- SLC24A4 (solute carrier family 24 member 4)
- SLC9A2 (solute carrier family 9 member A2)
- KCNE3 (potassium voltage-gated channel subfamily E regulatory subunit 3)
